GO term: beta-catenin destruction complex
Species: Rattus norvegicus
Database: Gene Ontology annotations
Description: A cytoplasmic protein complex containing glycogen synthase kinase-3-beta (GSK-3-beta), the adenomatous polyposis coli protein (APC), and the scaffolding protein axin, among others; phosphorylates beta-catenin, targets it for degradation by the proteasome.
Identifier: GO:0030877
Synonyms: APC-Axin-1-beta-catenin complex; Axin-APC-beta-catenin-GSK3B complex; BDC; beta-catenin degradation complex
Parent terms: is a intracellular protein-containing complex; is a catalytic complex
Aspect: cellular component
Evidence codes: IBA biological aspect of ancestor; IDA direct assay; IEA electronic annotation; ISO sequence orthology; ISS sequence or structural similarity

Genes annotated directly (10):
- Apc (APC regulator of WNT signaling pathway): part of, ISS; IBA; ISO
- Axin1 (axin 1): part of, IDA PMID:10228155; IBA; ISO
- Axin2 (axin 2): part of, IBA
- Cacybp (calcyclin binding protein): part of, ISO
- Csnk1a1 (casein kinase 1, alpha 1): part of, ISS; ISO
- Ctnnb1 (catenin beta 1): part of, ISS; ISO
- Ctnnbip1 (catenin, beta-interacting protein 1): part of, IBA; IEA; ISO
- Dact1 (dishevelled-binding antagonist of beta-catenin 1): part of, ISO
- Gsk3b (glycogen synthase kinase 3 beta): part of, IDA PMID:10228155; IBA; ISO
- Siah1 (siah E3 ubiquitin protein ligase 1): part of, ISS; IEA; ISO
